Organism: Homo sapiens
Source: ChEA3 tissue library, other lower GI
Content: genes co-expressed with the factor in samples of this tissue

Co-expressed genes (300):
ORC6 UPF2 DYNC1I2 ZRSR2 CEP104 SNX22 GATD1 LTBR NSRP1 AC110926.4 LRTOMT KCNK6 SLAMF6 GARRE1 SYAP1 PHACTR4 SLC35E3 CWF19L2 ZNF556 STPG1 POLR3K DOC2A NMT1 MPHOSPH8 ZNF688
EIF5B PFDN1 FAM133B DDX27 RAB13 HNRNPM SH2D3A CA5A ANKRD11 CCDC174 ERICH1 CMTM7 KNOP1 C15orf40 DOCK8-AS1 ANAPC16 CDK11A CTRC TUBGCP2 CIRSR SYF2 CABP4 LDLRAD2 CFDP1 P2RX5-TAX1BP3
EIF2S2 BRD4 TRIM73 CMB9-22P13.1 TSLIG3C TRAPPC5 TMA7 SDCCAG8 ATP5ME ECI1 RP11-124D2.7 WDR70 NRDE2 POLR2J3 NHERF2 HMGB1P5 CFAP97D1 GEMIN6 METAP2 MRNIP CTC-479C5.12 CWC25 ZNF90 CCL14 SGO2
TBCA PIDD1 ELOCP33 TMEM134 GOSR1 SELENOS RAD9A MMACHC TMCO1 NARF RP5-1187M17.10 SPRYD4 ECSCR ZBTB8B TRIM72 BRD3 AC073065.3 PPP1R13L RP11-570L14.1 SNRNP35 SEM1 PHKG1 TRMT10B ABCF1 EIF4E2
PMS2P1 AC069542.1 CERS5 NEK5 IWS1 CD200 CDK11B RASEF MITD1 DFFA DLEC1 FRG1HP CETN2 NKAP GBP1P1 U47924.6 INO80B GIGYF2 EMX2 ZDHHC24 GFOD2 RBM34 LARP1B PET100 SMARCA4
OPA3 AP1M1 FEM1A RSRC1 POLR1C WHAMM NDUFV3 NFIC GLTP SNRNP27 DENND6B CHST12 TRAPPC2 OST4 HRK HEBP2 C5AR2 CNR2 GOLGA2 CICP27 FBXW10 DYNC2I1 METTL21A MRPS15 TANGO2
METTL2B PI4KB C1orf35 GDPGP1 RSRC2 AHI1 TCF25 ZNF500 VASH2 YTHDC1 ATP5IF1 SCAND2P ZMYND8 RP11-566K19.12 CDHR4 DDX46 ENSA ARHGAP8 SLC35E1 DYNLRB1 GADD45GIP1 HSPBP1 MAPK9 CSTB SURF6
DPP9 FRG1 CEACAM22P PSENEN NDUFA3 DNAAF1 RPS27L ACKR1 RPL38 PDAP1 NUPR1 PLIN5 COX17 SLC25A35 SDF2L1 PLAAT3 ELMOD3 TMEM105 MESD MTRNR2L4 FTLP6 FUT2BP ZC3H13 CFAP251 UQCRQ
PNPT1 RPL32P3 BORCS8 AIRIM DUSP23 MORN3 SVIP YPEL1 GPS2 NUBPL CLBA1 HM13 MRPL41 NEK8 PSMC1 HYAL2 NDUFC1 GNPTG SEPTIN12 MRI1 MRPL1 TIPE1 SYTL1 CRX MED19
RIPPLY3 CAPS GTF2F1 ZNF383 MGC2752 LYPLA2 MRPS17 TMEM192 HINFP RP11-1223D19.1 RFC1 CHMP2A RP11-468E2.4 EFNA4 EIF3CL AC019109.1 RPL36AL RSPH3 HMOX2 MTDH CFAP221 RP11-809N15.3 CLN3 MTG2 ZNF835
CNPY2 OTUB1 NPIPB3 ZNF7 PDCD5 SERF2 TLCD2 STAG3L2 PRR34 CRIP2 ORAI2 HOXB6 CLPTM1L SOX4 TSPAN1 VPS53 PHYHD1 BTBD7P1 SLC36A2 YIPF2 CHAF1B RMND5B FAM131A TIMM44 EDF1
ORMDL2 FRMPD1 U2AF1L4 UQCRHL POLR1G PPP2R1A TMA16 RSBN1L CFAP68 YIPF4 VPS28 PTCD1 P2RX4 H4C3 NANOG DHFR2 NUDT17 UQCR10 COX7A2 AAK1 MAGI1 CDK2AP2 DUSP28 DDX51 SPRED3

Transcription factor: TBX6 (T-box transcription factor 6)
